Organism: Homo sapiens
Source: Harmonizome dataset HPA Tissue Protein Expression Profiles (part 2 of 2)
Set type: tissue
Association: protein-tissue associations by differential expression of protein across tissues
Measurement: protein expression by immunohistochemistry

Low expression, continued:
EFNA1, G3BP1, EXOC7, RPL3, PRKCSH, ASAP2, RETREG3, ADAMTSL5, TRIP11, LOC101928623, ZC2HC1A, RPS29, SNORA41, CCNG1, C2orf80, GPR3, PGRMC1, ARLN, VASP, ATP7A, CALM2, PI4K2B, RPL13A, PSMC1, ARNT,
HS2ST1, FAM3A, C18orf32, MYB, USP9X, FAT1, EDARADD, SYAP1, PSPC1, PRKAB1, ENDOD1, GEMIN5, SCARF2, TAF4, PDIA3, EPRS1, RBFOX2, POGK, MAGEA11, KHSRP, UCP3, CEACAM4, UBLCP1, UBE2Z, UBR7,
PYCARD, JSRP1, ALG5, OLA1, CTPS2, POLB, DNAAF2, NELFA, OSTN, LRRFIP2, FEZ2, IRF2BP2, PLET1, OGG1, EIF3G, CA5B, MTA3, EVX2, CERS5, RNF213, FBXO6, CDC23, TLX3, ERCC2, FHIP2B,
C11orf65, SNRPA1, CARD19, ZNF233, HESX1, CCL2, SNAI2, NHEJ1, TRIB3, SMPD1, NME3, HS1BP3, EIF3A, MCM9, TELO2, RBMX2, SH2D4B, SND1, CNIH1, SCFD1, STIM1, SLC25A38, PPP2CB, SLX9, PRDX1,
HLA-DQA2, EXOSC3, SELENOM, ARPC1A, PDIA6, OSM, PSMB1, USO1, TERF2IP, DDAH1, HNMT, GPR137B, VPS26A, CBX7, GMEB1, PRXL2B, DENR, SEPTIN7, RPS23, KCNA6, SPOCK2, RFX7, SPATA32, ZFPL1, SPINT2,
CD276, PNPLA4, CEBPB, NUDC, LOC101927144, SKA3, COMT, AJAP1, PPME1, CFAP300, ADA, CTAGE9, POLG2, MIA2, BLOC1S4, DNAJA4, EXOC1, GLB1, RHPN1, PUS7, CNOT10, CALCRL, CLCN3, ST6GALNAC1, RTP4,
ZFPM2, KCNH3, LOC102725475, TMEM230, ZNF622, FOXO1, ZFP36, GSC2, FNIP2, NME2, GLOD5, QSOX2, PARP12, DERL3, PABPC1, LOC102723826, GRP, STC2, CACYBP, CTDSP2, FKBP3, CARHSP1, ZNF207, RNF125, STX4,
KIAA1217, PEX5, RSRC1, DTHD1, EIF2B1, RPL9, SETDB2, RRM2B, HEMK1, PBXIP1, CRELD1, P4HA1, ADCY1, EPS8, GPC3, ZNF219, PCNP, ST13, RERE, BBLN, CENPP, ARHGAP39, SPECC1, TRIO, MKRN1,
GRN, TRIM42, ECHDC1, SLC6A3, POR, SNRNP70, PPP2R2D, PPP2R2C, SEPTIN9, NUP210, VIRMA, EXOC8, GIT2, SEMA3E, RING1, KCNIP4, PARM1, SHMT2, MICAL2, MKX, AKT1S1, RPS28, ZSCAN20, IL1R1, TDRD12,
EIF4EBP2, PARP6, MAP2K6, SNAP47, FOXO3, EWSR1, CALHM3, KRTAP27-1, SKP1, DBNL, COPE, SMYD4, ARHGEF16, HAUS4, FFAR3, TEX14, ZNF280D, ZNF276, NAA10, GABRG3, RCC1, AMDHD1, PXN, FANCE, AP2A1,
INTS12, JDP2, TIFA, RPL10L, GSR, IFIH1, TOX4, HMOX2, PHF6, HNRNPK, HTT, RBM26, ITGB7, GSDME, ZNF341, PPP6R3, EEF1D, RPL41, PLEKHA2, ENSA, RNF38, SETD1A, SLC16A14, FSD1L, SIDT1,
REPIN1, GALNT10, TMEM151A, IL32, HSPA4, ELAC2, DIPK2B, UBXN4, PHGDH, RAB19, PUM1, SPAG7, MIDEAS, DIS3, RAPH1, BCKDK, RUNDC1, PCOLCE2, PDXP, VCF1, ELL2, CYBRD1, SH3TC1, EML4, IGSF9B,
CETN1, PDZK1IP1, TMPRSS3, JUND, CCS, TMTC1, ADCY9, GADL1, SEC31B, EN1, EPHA7, DLG1, LOC101927733, TCEA1, ZRANB1, CTAGE8, NCBP2, MAPRE1, RNF113A, MYBBP1A, SEC23IP, LARP4B, FAM50A, RAB9A, MIB1,
RPS14, PTPN13, CBLB, GRIK1-AS2, AARD, GTPBP10, CDK4, ELF1, EIF3CL, CERS3, TMEM116, OGFR, HPRT1, MRPL3, STX6, TBCK, ZNF804A, RPS10, CXADR, TMCC3, HSD17B12, ZNF614, LHPP, TPT1, DDX41,
OGT, RPS16, TUBB1, HNRNPA1, NUTF2, LOC100653057, SLC6A20, SQSTM1, EIF3C, CCDC85B, MOGS, LRRN4CL, RAB30, DDX59, C8orf34, CYP20A1, ITPRID1, ANO3, FILIP1L, PPIB, KLRG2, ERP29, TBATA, VAPA, RACK1,
ERLIN1, PYGO2, SH2B2, PAQR7, PPFIA1, RIOK2, MYCBP, UPF3B, INO80E, SSR4, IGLL5, ZNF438, TXNRD2, PLCXD1, GRIN1, HNRNPF, TCN1, C1orf54, AKT2, ERO1A, PGAP6, MIR224, SEC61B, KTN1, PTPA,
TRIM41, EOGT, GSTO2, RGCC, KCND3, ATP6V1B2, DDC, SDF2L1, ALG13, EZR, BCL9, TCF20, MCOLN2, TPD52L2, FHIP2A, RBM5, RFNG, HINT1, SEL1L, G6PD, GANAB, PGD, RNF103, LIG1, C16orf89,
ZNF470, ACTL6A, TOP1, CDC73, ABRAXAS2, SOX6, ZNF20, EBAG9, DENND2A, ZFY, SUPT6H, CC2D1B, KDM3B, RBM23, STK24, C7, ANAPC15, POU2AF2, IMPDH2, SEPHS1, CBR1, ID3, PKM, PANK2, STX12,
GPR45, MTHFD1, RPAIN, SCAND1, TAPBP, TRPM1, PRMT5, MTM1, ATP6V1A, MAPK9, PEX6, PNKP, RAPGEF5, CCN2, TARS1, SHROOM4, ABCA10, DNAJB12, PITPNM2, RLN3, PPP4R1, SHTN1, RPL39L, DCTN2, MPHOSPH8,
CLCC1, ENPP2, ZNF766, MNAT1, PIK3IP1, SNX9, RAD54B, FAM135B, ILDR2, ELOF1, GOLGA5, SYTL1, BLOC1S5, TUBB2B, MBD4, CTAGE15, NRG4, RGS4, BDKRB1, PQBP1, PRP4K, JPT2, KCNE4, PPOX, PAXX,
CD2AP, DNAJA1, ARAP1, INPP4A, INF2, CNDP2, SCAF8, MRPS18A, TUBB6, TUBB3, TBC1D5, EIF5, S100A10, TPX2, SUMO3, DNAJC21, MPST, DNAJC17, TRAPPC1, GRIPAP1, KBTBD8, ZNF189, ZNF501, CKAP2L, DNAH8,
AMN, KIAA1143, CNR1, NXF5, PEX14, PIK3R3, OGFOD1, ASPH, EXOSC8, BRD10, MANF, GOLGA3, RPL19, PTGES3, CTAGE6, NEK4, NXNL2, EIF4ENIF1, WDR13, QRSL1, ASPNAT, PPM1N, BORCS6, FLOT2, ARSF,
CENPF, SET, FEN1, COPG1, MMP10, SNX17, HMCES, FAM91A1, NLRP4, SOCS2, RAG2, POLR3E, ATP2C1, PRMT6, CAP1, EIF2S2, ATP8B4, RARB, TMEM229A, TMED5, NAGA, YWHAE, AGFG1, LOC100240735, PDCD2,
IL12A, RPP40, TRIM43, CAPRIN1, NUAK1, PFDN4, PPP1R8, FGF3, JPH3, LSM2, HNRNPA3, SLC39A14, RAB25, WIZ, GLT1D1, RBBP8, PITX1, CHRNB1, DIDO1, TKT, GTPBP8, P2RX4, IFT20, ERLEC1, TDRD7,
MCPH1, MCM3AP, MLLT11, YIPF2, NEURL4, DDX3Y, STAT6, FASN, LAMA4, PTPN1, CKMT1A, CKMT1B, TMCC2, TCF7L2, PPP1R21, INTS4, LATS2, GGA2, MAST1, CASP4, HDDC2, CHST7, ERLIN2, UPF3A, NELFE,
SNHG28, MRPL24, DRAXIN, ZNF569, NEO1, MFSD2A, GMFG, GMFB, GLRX3, LRRFIP1, PLXDC1, PEPD, APMAP, TICAM2, TMED7-TICAM2, CDH5, MIR3654, RPL7, GNA12, CASS4, RARS2, POM121L2, ZC3H18, CECR2, SCPEP1,
RSL1D1, COL22A1, FSAF1, ZNF275, PACS1, GMPR2, POLR2I, GRXCR1, DDRGK1, BCL7A, MN1, SPTY2D1, ZNF484, HHIP, BSDC1, IKBKB, SMPDL3B, CAPNS1, KRTAP24-1, HIF1A, USP15, ZSCAN18, MRI1, PACSIN2, VAMP7,
RPS6KA6, RIGI, RPS6, PHF14, MARK3, ALDH16A1, SOWAHC, IER3, CIC, TMEM165, ANXA2, EIF4G2, ELP2, LRAT, ARL3, PPIA, DAND5, OXR1, MCFD2, C2orf66, ANO6, IFTAP, DCTN5, NR5A2, PTMS,
CERKL, EXOC3L4, AP1S1, LOC102723812, AIRE, SETD4, ADNP, VARS1, APPL1, PGGT1B, SIM2, WDR59, GCNT4, LINC02694, CELSR3, RPS6KB2, OTUD5, ALDH9A1, LAD1, TRIM25, TRIM50, STAC2, FGF9, SNRNP200, CALM3,
ZNF787, SPATA9, EIF4G3, PROCA1, SNORD21, C3orf18, DDB2, PTEN, MB21D2, SNX5, TADA1, PNP, RPL26, NUP50, DEFB129, SCN2B, SCNN1D, CCT5, PAICS, SARNP, PTTG2, NPVF, HSPA1A, ZNF83, NOVA1,
XRCC1, SSR1, PDXK, COG1, HDAC4, PLXNA2, GP6, CBX3, PHB1, RPL26L1, CLK1, REXO4, EYA2, HIRIP3, SPATA6, FOXC1, THSD4, ADAMTS14, GET4, IL1RAPL1, IPO5, LACTB2, CHMP2A, LRRC1, HTRA2,
TTLL12, RNF121, OR7C2, PPA1, DNAJC9, HOXA6, NKAPD1, RNPEP, MGMT, DENND4C, PPARD, CORO1B, SPCS2, YBX1, TESPA1, MED10, MEIS2, ARFGAP2, ENAH, ADD1, CAPN8, TNFSF10, GSX1, NAMPT, ROCK1,
CEP126, PTK7, KLF6, MAP3K12, STXBP3, PPAN, CLDN22, TSR1, SEC31A, EEA1, ATP6V1E1, NF2, GABPA, PSMB8, GATAD2A, RFTN2, MYO6, ZNF132, SRPK1, FKBP4, LYG1, TRMT5, MAP3K21, MFN1, RNPEPL1,
RBM39, DHCR7, MAPK1IP1L, USE1, EDRF1, VGLL4, EIF2B4, LRIG3, SELENOS, SDC3, HNRNPD, RPL18, SYPL1, RPN2, AHCY, UQCC4, GLRX2, MFF, GALNT2, ARPC3, ZNF790, RMI2, HENMT1, DMTF1, IMMP1LP2,
LINC01565, NME6, SCUBE1, REM1, CHD3, LMCD1, DIAPH2, GOLM2, FLNB, NEURL2, TUBA1B, MON1B, ZC3H14, PTDSS2, U2SURP, FBXO45, ENTPD5, PTRHD1, SLC22A17, TLDC2, FAM222B, SMARCC1, ACAT2, PTCHD1, B4GALT3,
GNB4, PAF1, EEF2, PTBP1, FMR1, WNT7B, REL, RPL27, CDKL2, GIPC3, RRBP1, NXF1, RBMS1, TMIE, UBE2L6, RPS12, PTPRD, DIS3L, AGPS, PRKACB, TPCN2, CDK17, ESPL1, KIAA0930, PGP,
SIPA1L3, FUT8, HDAC5, PRMT1, ZBTB5, JHY, PIH1D1, TUBB2A, RCBTB2, CTTN, HLA-B, SERINC2, ATF7IP2, THNSL1, RABEP2, A4GALT, ZBTB33, CEP85, DEDD2, ATP2B4, BDH2, C2CD2, MCM6, DSCR8, IRGQ,
ZNF70, ZKSCAN1, TAF9B, STX11, HGF, S100A11, MIS12, PLIN3, FBL, AKNAD1, HMGN5, LRRTM3, PLXDC2, LPIN2, COG7, LOC102724876, SH3D19, VAV2, SYNJ1, ANKS1A, AARSD1, ACTR2, INSYN2B, MYOD1, LRRC46,
ACSL4, CPB2, ZBED2, OGA, SLC26A10P, MGA, NCOA1, TSC22D2, PDCD11, SLC25A21, NANS, DDX3X, B4GALT1, SNX1, SMAP1, ZNF195, CCDC12, ARF6, ARL6IP5, AADACL4, LTA4H, AAMP, TRIM33, LOC102723452, IFI30,
CKS2, PSMB9, TTLL9, TSEN34, GPR153, SAAL1, P4HA2, ATRN, GPR101, NLRP1, MYO1C, IL23A, STMN1, ACAP1, TXNL1, NAP1L5, NXT2, MAP3K9, TRADD, TATDN3, MRPL30, CD9, CTSO, NIFK, LRIT2,
MARCKSL1, KIF6, PYHIN1, KARS1, C6orf15, PLEK2, RGS19, UBA7, RNF215, FOSB, ANP32E, SENP2, EIF4E, NDFIP1, DPYSL4, ANXA5, KCTD18, KAAG1, DYNC1LI1, TCP11L2, RBBP8NL, ELF4, SH3PXD2B, PCSK6, SLC35H1,
ERGIC3, MRPL47, EXD1, PBX3, DMRTA2, LMAN2L, SGSM2, CYSLTR2, BRAF, PPFIBP2, EEF1AKMT1, DMBX1, ENTPD4, CKS1B, AK6, MIR3064, FAM120B, STKLD1, LRRCC1, CDC37L1, EIF2A, FASLG, CORO2B, ZNF598, SNAP23,
DCLK3, ZNF354C, SLC17A3, CTIF, IZUMO2, NOL10, TMEM121, PPP2R5D, TRIP4, SPATA12, FCAR, WRN, STRN3, DARS1, SHANK2, WIPF2, PPP2R5C, LOC102725513, LLGL2, CTSC, CLCN2, SLC25A22, TEAD3, DHRS7, PDE8A,
TRIM22, SLITRK4, IL36RN, DSTN, GALNT14, IL2, MYO5A, SKIL, PIP5K1A, ANAPC2, PMS1, PCDHGA1, WNK2, HMGA2, TRIM5, RIMS1, MOB4, AKR1A1, CLEC4D, HAT1, HOXC10, AP2B1, MINK1, DIRAS1, RTCA,
RPS20, IGDCC4, TSTD1, TSLIG3A, SCHIP1, CD74, KCNQ3, KCNJ10, TRAF3IP3, SRCAP, EIF2AK2, ARID5A, KPNB1, DNAJB2, RBFA, RAET1E, RPS3A, MAGOH, SEPTIN2, SH3BP1, KBTBD4, RNF139, DRC11, SREBF2, PIK3CA,
DUT, PPP2R5B, RAB6A, NALCN, CUL2, SPATC1, RAD51B, SENP7, CDHR1, RGS18, ALDOA, ZNF678, CSF3, EML5, CCT6B, GREM2, NABP2, LARP6, DDI2, SACK1H, FRMD8, RAPGEF1, CCR6, RINL, MIF,
CHLSN, KCTD7, MVP, ZFP30, NKX2-2, ZDHHC17, UBE2D4, UBE2D2, UBE2D3, UBE2D1, RPL4, HDHD5, CCDC86, YIPF6, SPIRE2, LAP3, PABPN1L, N4BP2L1, SELENON, UBE2G2, GLI1, ANXA4, WDR47, FXYD5, NME1-NME2,
CAPZA2, SHC2, POLD2, MAGOHB, ABAT, SDR9C7, PRPF3, SPATA2, RALGAPA1, TOM1, ADGRF1, SLC12A8, GNG5, LPGAT1, BEGAIN, ALOX5, TSPYL4, NFKBIB, GINS1, DYNLT3, NDRG3, TSSC4, CDH3, RPS4Y1, RPS4X,
TGIF1, NAPEPLD, CCDC88B, CCDC117, FAM131A, PARK7, SRSF5, OPTN, VKORC1, HNRNPA0, LGR5, ZNF740, RAB6C, MINAR1, TADA3, NHP2, THOC7, MSTO1, ATP13A1, MISO1, SLC41A3, TOX, CCNB3, FGF5, ADAM9,
BMI1, TPRKB, MAST3, LXN, UNC93B1, GNAI2, NUSAP1, METTL1, ALPL, OTUD4, RASD2, SETD6, HTR1D, RNF214, CKAP4, DOK4, SLC9D1, SFT2D2, ESYT2, LRRC57, F3, SLC11A1, FRMD4B, VPS8, PARP2,
TM7SF3, MXRA8, ABCC9, NKX6-3, PLCD1, POU2F1, NBEA, VWA3A, CFAP53, STS, CYREN, MADD, GK5, PPP3CC, ENOPH1, DEAF1, NME1, BCAT1, LBH, APEX1, AFG3L2, ADSS2, LONP1, PIR, PRPS1,
MPHOSPH9, LAMB4, ZNF546, PTHLH, ZC3H4, GCLM, LIMA1, VPS4A, CBX5, MROH2A, HDAC9, GTF2A1, ATXN7, NOMO1, DFFB, CIDEB, CFAP52, SHOC2, SLC9A2, GTSF1, SAPCD2, GPC1, ITPRIPL1, DCLRE1A, SETD2,
KCNJ4, TRERF1, TTC8, RFC4, SNAPIN, THADA, FAM199X, ARHGAP33, FUCA2, TPRG1, ZDHHC11B, ZDHHC11, GABPB1-IT1, PSMD10, BNIP1, GTF2E1, DHX58, FAM163A, CALR, CEP44, TGFB1I1, HIP1, GMPR, MTPN, MMS19,
GOLPH3, GRK2, WDR77, MAP3K4, RPLP0, UGGT1, TFDP2, CLTA, EXOC3L1, CRAMP1, PRKCD, ANKRD12, SETD9, SNX4, NPSR1, TMEM87A, MRPL39, RFX3, RNF5, CDKL3, HLA-E, KTI12, MCF2L, SNX2, ACTR3B,
TINAG, SIGLEC9, SCLY, GRM1, EIF4EBP1, ADORA3, DDX19A, ATF3, NAA25, S100A6, SYK, COMMD3, SNX18, RBSN, HCK, FOXP2, ISY1-RAB43, RPL11, RRH, DRAM1, CEP192, SERPINF1, MRPL37, MTBP, NSF,
DIAPH1, GORAB, GET3, MPL, B2M, LARP4, NEUROD4, TMEM115, PSMF1, DEPDC1, FAM231A, FAM231C, TMX1, PLRG1, MTMR10, DNAJB9, MARCHF2, C8orf33, RUVBL2, RNF126, GLO1, GUK1, TLN2, SNORA57, SPMIP3,
TXN2, TIPARP, NELFB, CDV3, GPRASP2, GCK, CTAGE1, ZNF503, NHERF1, MAX, LINC01600, LINC01164, OPRK1, LGALSL, DEPDC4, YBX3, ACTMAP, ZSCAN21, KAT6A, UBAP2L, CDC7, NME7, PCDHB14, REXO1L1P, METTL27,
ZNF350, SLC35A2, RELA, KDM6A, FKBP2, IDH3A, PRDM4, FTH1, FTMT, BATF2, CNTF, APOBEC3C, ARID3A, RIC1, ZDHHC7, PKP3, CASP7, IKBIP, LRCH1, LOC102724825, EIF2AK1, MAGED2, SEC63, TMEM108, PRTN3,
MRPS24, PPP1CA, RNF220, RETREG2, SCNM1, MAFF, OR5A2, TPGS2, FZD8, RBM12B, CLMN, ISY1, TXNDC8, ZBTB45, CCN4, MX2, TOP3A, SLC5A11, SFXN2, LYAR, PDPK1, CD86, ARFGAP1, SNORC, CEP295NL,
CSRP1, CSRP2, PDIA5, RP2, UBXN1, ATP1A1, STX5, LRWD1, KRT9, NANP, RAD9A, EPS15, NDFIP2, CAPN12, FAM20A, OGFOD2, SH3BP4, PRICKLE3, APBA1, NIT1, CDKL4, ADD2, OXA1L, TMPO, DERL2,
CHAMP1, STIP1, PAK1, PCNA, SHH, TP53I11, FBXL20, NUP62CL, SOCS4, SRFBP1, CACHD1, MMP3, EIF1AX, EIF1AY, SYTL4, ARID4B, SPINK6, PATL1, NOMO3, ECE2, GALNT7, TBCB, SPTAN1, ZBTB17, RAMAC,
RPL13, OR4X2, ATP2B1, CARS1, SH3YL1, HSP90B1, C15orf32, RHBDL2, C11orf24, GOLM1, GRK3, PTGS1, NRSN2, NFATC2, NSFL1C, MSX2, CD244, CADM1, ACSL6, PABIR2, ETV4, RBL2, KIF2A, MAFB, SIL1,
OSBPL8, MYH9, VSIG2, UNC13B, GPC5, NMT2, STYXL2, LZTS2, EIF3L, ADAM8, LRMDA, ALB, SHANK1, PPP1R26, HOXA1, DCTPP1, TMED3, SUPT16H, FAM167A-AS1, XBP1, MPPE1, CYP26B1, RPL18A, TACC3, WDR5B,
RIPPLY3, DCAF4L2, MFSD6, SUPT20H, SMG7, TRIM35, TMEM263, STAT4, TBC1D4, RNF157, CCDC71, NFKB2, CDR2L, GSG1L, NPAS2, OR51Q1, STAT2, CCDC83, WRAP73, TXLNG, TBK1, IL4I1, ITPR3, NLRP5, EFCAB12,
LPAR5, AQP3, ENPEP, BAIAP2L2, TMEM255B, CELF1, YARS1, LILRB5, CEP97, RPS9, VMA22, TLE1, SASS6, TMEM51-AS2, CERS2, HSPA2, EIF3H, ASIC4, TNFRSF1A, SLITRK6, TCOF1, RBM27, TMC7, CDH1, VRK1,
C11orf86, ATF2, PARP14, AKR1C3, RPL10, CNN3, CNR2, NOL4L, CDCP1, MOSPD2, RTL8B, RTL8A, RTL8C, C18orf63, TUBA1C, MUC1, THEM4, METTL24, CDC34, ALDH1A3, DRC4, DLGAP4, ELMO2, IL7R, HOMEZ,
KMT2D, RARS1, ZNF19, TES, TUBB4B, LMNB2, SYNGR2, BMS1, TOPORS, NME8, CDAN1, CDIN1, RAB3D, GALNT6, KLK13, TST, PROZ, WRAP53, FURIN, C10orf88, FOXN3, CERS6, FUCA1, TMOD3, WWC1,
PBDC1, CAPZB, TRMT13, DR1, PDCD5, SCN3B, TNN, TSPAN6, GJD2, DYNC2I1, GFRA2, UPK3B, UMPS, CXorf38, LIMK1, PTAR1, NTF3, ZNF527, STAT3, ABHD13, CFAP221, SMIM19, SEMA3G, HTATIP2, CNOT12,
MAPK13, CAPN13, SYNC, SEPTIN8, POLE3, ADAMTS18, C1orf174, SS18, LMAN1, CCDC91, MATK, LDHA, COMMD9, EPB41L1, VPS53, ERP44, METAP1, CLDN5, COL5A1, OSBPL11, PTGDS, CDK12, TSPO, RXRG, WNT9A,
ADPRS, ZFP91, C8orf82, FKBP7, WEE1, ZNF248, ARHGAP31, CCNL1, HLA-DPB1, DEFB118, ADPRH, MRAP2, TBC1D20, SLC71A2, GCSAM, RPP30, GANC, CFAP141, TBC1D2, SNRPD1, CCDC112, BBS4, MIR9-1HG, NR1I3, OAS1,
SF3B6, SRPK2, ATRNL1, PTCD3, OPALIN, METTL22, HPS6, BACE2, RB1CC1, MKNK2, SSTR1, KCNA2, NECAP2, PHTF2, TXNDC12, ATF6, PRDM11, B4GALT2, DPH2, SMARCAD1, LYG2, BNC2, ADD3, MMP2, TMEM260,
MFSD12, BNIP5, WDFY3, WEE2, HMGCS1, H1-5, ZNF704, NOX1, ZNF75A, BCAR1, SEMA4C, SUMF2, VSTM4, PPP4C, TERB1, TACC1, CCAR2, MPRIP, AARS1, IL25, ASB6, SCTR, TARBP1, FIRRM, CEP83,
KLHL8, ENY2, GIPC2, GFPT2, TEX35, IL15, MARVELD2, PLCE1, LRRC20, CHD7, CLMP, RABL2B, DNAJB1, KCNA10, LSM14B, CATSPERB, RILP, SEPTIN6, SEPTIN11, ZNF148, HOOK2, MROH7, FGD4, ESF1, RPS15,
GJB5, ZFR2, ZNF286B, RGS16, USP42, TRMT1L, PDE4B, ARHGEF3, RAPGEF4, USP1, CA11, SEMA3F, FOSL2, WDR46, RBKS, JAML, SAMD14, MANEA, ZNF185, DOK1, NQO1, ARHGAP10, SLC27A2, GLCCI1, ARHGAP1,
LOC100996919, CANX, THAP7, BACC1, MAGI3, FIP1L1, B3GAT3, TEKT1, TJP3, C3orf52, FAM13B, PGLYRP4, ATAD2, DCTN6, GAPVD1, LINC01545, PARP1, CCDC106, OTULIN, BCL9L, MYO1B, CLPTM1L, KDM6B, SLAMF9, RABL2A,
GTF2H3, BOD1, BOD1L2, SPSB2, CMTM1, RAVER1, ATP2B3, JRKL, NEUROG2, EIF3E, PDXDC1, PRPF4, RNF7, INTS6L, WDR24, NOX5, RAB22A, TSEN15, TM2D1, CCNC, PRPF6, IMPACT, AURKB, HYAL1, UBB,
PLS3, ZC3H7B, CGN, SYT14, LZTS3, SLCO5A1, PDCD10, CACNB1, GATB, SYT15, ADCY10, KLHL26, ENO1, PKIA, PCDH18, HTR1E, CASP8, CCT7, MRGPRE, ZFYVE27, KCND2, PICALM, UGGT2, LAMP2, VTA1,
ZFP3, ALCAM, BROX, RASA2, STK38, EP300, TASOR, GALNT12, MSN, SPTBN2, NOM1, PPP3CA, PIGX, RIC8A, SNORA63, LDLRAD3, LSM5, RHOBTB3, LTK, SWAP70, MEN1, JUP, PPP6R1, VPS18, MIA,
PPEF1, CENPE, SHROOM3, CLDN3, PLAU, PP2D1, MCRS1, TSC22D4, BTN3A1, CCDC158, ERCC6L2, CCDC28B, SH3BGRL, TSHR, EPN3, UNC13A, ZNF682, PRICKLE2, RRN3, GDPD2, PRDX4, KCNJ8, SNRPD2, FCRL5, RALB,
SLC9B1, WDR89, KLC1, NAP1L1, ACER1, RGS6, ADGRE5, UBE2E1, UBE2E3, HTR1F, CRIP3, PSMD8, FLACC1, ABHD3, NAT10, C2CD2L

Set: heart muscle
The principal muscle tissue of the vertebrate heart made up of striated fibers that appear to be separated from each other under the electron microscope but that function in long-term rhythmic contraction as if in protoplasmic continuity. (BRENDA Tissue and Enzyme Source Ontology, BTO_0000199)
